dehydroascorbic acid transport
Drosophila melanogaster, Gene Ontology annotations

The directed movement of dehydroascorbate into, out of or within a cell, or between cells, by means of some agent such as a transporter or pore. Dehydroascorbate, 5-(1,2-dihydroxyethyl)furan-2,3,4(5H)-trione, is an oxidized form of vitamin C.

Identifier: GO:0070837
Synonyms: dehydroascorbate transport
Parent terms: is a vitamin transport
Aspect: biological process
Evidence codes: ISS sequence or structural similarity

Genes annotated directly (1):
- nebu (nebulosa): involved in, ISS
